Organism: Homo sapiens
Source: ChEA3 tissue library, cervix
Content: genes co-expressed with the factor in samples of this tissue

Co-expressed genes (300):
ENTPD3, RP11-255H23.2, ZNF625, ZNF256, CSNK1A1, FSIP1, ANKRD6, MAL2, FOXA2, ANO1, ZNF718, FABP5P7, NALCN, CALM1, PLD5, COCH, TMEM265, PAX8, ZNF140, GJB6, MAP9, SCEL, ERVMER34-1, FHOD3, LINC00431,
ZNF254, EHHADH, SH3BGRL2, PRSS3, IVL, CLCA3P, HDX, CREB1, WDR89, RP11-15H20.8, CCND2, TUBBP5, CERS6, CTTNBP2NL, THSD1, ABTB3, ZNF525, GJB5, MOCS1, CGNL1, SH3BP1, MALL, EHBP1, ZNF415, RCAN3,
P2RY1, MT1X, ZNF736, RPL7L1P1, CT62, LAT, ARHGAP20, TTC6, CTNNBIP1, ZNF571, C3orf38, RNASE7, SGMS2, ZNF813, AC027612.6, RAB18, FGF11, CARD11, CDH1, NXPH3, RAMP2, RP11-618P13.1, FOXD1, RNF2, GPR15LG,
PCDHA12, GUCY1B1, ANKRD40, ZNF137P, CCDC148, NLRP3P1, BMS1P10, MGAT2, PRSS8, FRMD4A, ZNF569, SMOC2, FAM184A, SYNJ2BP-COX16, MED27, MBL1P, ZNF702P, ERICH2, IDS, EPB41L5, TF, CXorf49, CXorf49B, ZNF883, RP11-794P6.2,
PRDM2, HTR2A, ZNF845, ZNF22, PGAP4, SYNJ2BP, GJB4, HOXA1, APOBEC3F, STARD13, OVOL1, ZNF410, ZNF699, RP11-27I1.4, HDAC9, ARL2BP, HOMER2, ZNF433, GAS6, MT1M, NBPF3, ELK3, SMAD1, CTD-2583A14.9, GUCY1A1,
RP11-611L7.2, CRISPLD1, MUC12, AC112198.1, EXO5, GPN1, YTHDF3, PIK3R6, HAS2, KIAA1549L, HOXB4, ABLIM3, ZFP90, ZNF43, ZNF141, TFCP2L1, ZNF701, MTURN, RHEX, DLL1, FUT4, HOXB2, MAGI2, MNAT1, ZDHHC20,
TTC5, PHF24, FAM91A1, STX18, CSNK2A3, CDC42EP3, RAET1L, HSD17B3, RAB27B, SPTLC1P1, DPY19L4, AKT3, CSNK2A1, HOXA9, PIP4P2, ETNK2, STX6, ROCK1, PRELID2, C6orf47, AC098826.5, C21orf91, RP11-204M4.2, IFNWP19, ZNF468,
UBE2Q2, CENPBD1P, RRN3P2, OR1H1P, SAA2, RP11-402P6.9, FLG, LRRC8B, MED6, BAALC, RP11-453E17.3, ERCC8, PCGF3, NSFL1C, RNF185, ADAMTS7P4, XYLT1, ATP10D, RP11-166B2.1, INCA1, MYADM, UCHL3, SMURF2, NT5C1B, CYP2U1,
MTERF1, ZNF354C, RP1, TMEM191A, ZNF404, ZNF32, LINC00674, RP11-1223D19.2, HMGN2P36, SAA1, GJA9, SPOPL, ROCK1P1, ADIRF, PER3, NRP1, KIAA0040, ZNF773, RP11-697N18.3, UGT1A6, RP5-1063M23.3, FREM1, RP11-146B14.1, ZFP92, NUS1,
TPTE2P1, ZNF614, GDF7, RP11-423H2.1, FAM110A, RP11-108M9.5, AP003419.11, GPAA1P2, RP11-248C1.3, PLPPR5, SCN3A, HNRNPA1P62, AC092835.2, ADIPOQ, CHFR, TP53TG3D, EDNRA, HSD3BP5, NDP, MOB1A, MRPS31P4, AC025335.1, SHISAL2A, SNX18, DGKA,
RPL23AP53, HNRNPA1P57, UGT2B7, LCE3D, RP11-1277A3.2, RP11-106M3.2, GS1-114I9.3, SBSN, AC244489.1, NCOR1P1, KRT6A, STARD5, OR10Y1P, DDIT4L, CLCA4, GRPR, RASA4DP, THBS4, TEX21P, AKTIP, FAM90A1, RP11-848P1.9, TBC1D14, RP4-614O4.11, SLC5A1,
SOCS2, RPSAP41, RNASE4, RP11-413E6.11, HOXA3, IL36RN, CPEB2, HSD3BP4, CA3, IFT70A, KRT2, CTD-2666L21.1, ZNF536, FAM90A26, OR10AB1P, HMGN2P8, IQUB, MFAP3L, INTS12, OR7E47P, KCTD11, CLVS2, RP11-475I24.9, RPL23AP49, CD27

Transcription factor: ZNF649 (zinc finger protein 649)
